Organism: Rattus norvegicus
Source: Gene Ontology annotations
Aspect: cellular component
Evidence codes: IBA biological aspect of ancestor; IEA electronic annotation; ISO sequence orthology

Genes annotated directly (5):
- Gins1: part of, IEA; ISO
- Gins2: part of, IBA; IEA; ISO
- Gins3: part of, IBA; IEA; ISO
- Gins4: part of, IBA; ISO
- Slc5a8 (solute carrier family 5 member 8): part of, IEA; ISO

GO term: GINS complex
A heterotetrameric protein complex that associates with replication origins, where it is required for the initiation of DNA replication, and with replication forks.
Identifier: GO:0000811
Synonyms: Go, Ichi, Ni and San complex
Parent terms: is a DNA replication preinitiation complex; part of nuclear chromosome
